microRNA set: chromatin silencing at rDNA
Species: Homo sapiens
Database: miEAA, miRPathDB GO Biological process mature

microRNAs (2):
hsa-miR-34a-5p hsa-miR-146a-3p
